# ABaraapp

Organism: Caenorhabditis elegans
Source: Alliance of Genome Resources curated wild-type expression

embryonic cell

Genes expressed here (6):
- egl-18 (Putative transcription factor egl-18): (Nematoda Life Stage, in situ reporter) PMID:11532911
- elt-6 (Transcription factor elt-6): (Nematoda Life Stage, in situ reporter) PMID:11532911
- hlh-2 (Helix-loop-helix protein hlh-2): (Nematoda Life Stage, immunohistochemistry) PMID:9187144
- pes-1 (Forkhead box protein pes-1): (Nematoda Life Stage, in situ reporter) PMID:8162851
- pha-4 (Defective pharyngeal development protein 4): (Nematoda Life Stage, immunohistochemistry) PMID:9649499
- ref-1 (Regulator of fusion ref-1): (Nematoda Life Stage, in situ reporter) PMID:16376329

Identifier: WBbt:0006153
Parent terms: is a embryonic cell
